# gonadotrophin-releasing hormone neuronal migration to the hypothalamus

Organism: Homo sapiens
Source: Gene Ontology annotations
Aspect: biological process
Evidence codes: IDA direct assay; IEA electronic annotation; ISS sequence or structural similarity

The directional movement of a gonadotrophin-releasing hormone producing neuron from the nasal placode to the hypothalamus.

Genes annotated directly (2):
- NDNF (neuron derived neurotrophic factor): involved in, ISS; IEA
- SEMA3E (semaphorin 3E): involved in, IDA PMID:25985275

Genes annotated directly: involved in, IEA (4):
- NRP1 (neuropilin 1)
- NRP2 (neuropilin 2)
- PLXNA1 (plexin A1)
- PLXNA3 (plexin A3)

Identifier: GO:0021828
Synonyms: gonadotropin-releasing hormone neuronal migration to the hypothalamus
Parent terms: is a neuron migration; is a hypothalamic tangential migration using cell-axon interactions; part of hypothalamus gonadotrophin-releasing hormone neuron development
